Compound: thymidine
Organism: Homo sapiens
Source: Probes & Drugs

Targets (6):
- TMK: biochemical pActivity 4.57
- RPL23A (ribosomal protein L23a): biochemical pActivity 5.39
- TKT (transketolase): biochemical pActivity 6.0
- TK1 (thymidine kinase 1): substrate; biochemical pActivity 5.75; cellular pActivity 7.69
- TK2 (thymidine kinase 2): substrate
- G6PD (glucose-6-phosphate dehydrogenase): biochemical pActivity 4.74
